Transcription factor: ZNF792 (zinc finger protein 792)
Species: Homo sapiens
Database: ChEA3, Enrichr query co-occurrence library
Content: the 300 genes that most often appear with the factor in gene lists submitted for enrichment analysis

Co-occurring genes (299):
EGR1, NCOA3, SERPINB8, HHAT, BHLHE40, AURKB, SMIM29, PXDN, HOOK2, DUSP6, DUSP5, TP53INP1, CTDSP2, BTG2, LRIG1, SLC2A3, ITM2C, CXCR4, ETS1, TRAF3, PKN1, DDIT4, SLFN5, F2R, ATP9A,
DPYSL2, VCAN, TRANK1, GDF15, ARID5B, PHLDA1, ZNF608, CCNG2, EFNA2, JUN, FOS, ARHGEF3, FAM43A, SPRY2, ELK3, ATP8B2, TXNIP, ID3, ZMIZ1, JUNB, PTPRE, THBS1, DUSP4, SOX4, POLR1G,
SORL1, TCF7L2, PTP4A3, ID1, GBP2, ISG20, E2F2, PDE4B, GNPDA1, IFIT2, AHNAK, TENT5C, SLC40A1, ABCA1, ANTXR2, YPEL2, IFIT3, CXCL8, ATP2B4, VAV3, SPRY1, SMAD7, TNFSF10, NDRG1, ARL4C,
ADAM19, KLHL24, CELSR1, ST6GAL1, DDR2, CHD6, ICAM1, MYB, ATOSB, IRS2, EFNA1, CDK6, CCL2, FBXO32, JAK2, CDKN1A, SERPINE2, ACKR3, KDM5B, CPA4, TNS3, AMIGO2, IFIT1, PDPK1, FLNB,
PRKCH, IER3, PAG1, HEG1, LFNG, MLF2, ID2, ENC1, DHRS3, CSRNP1, B3GNT2, FMNL3, ITPKB, CXCL10, GRAMD1A, DDX60, SRCAP, ABLIM1, CCN2, SOCS3, KCNN4, CCND1, SLC7A5, ESYT1, PIK3IP1,
BCL11B, KLF12, TMT1A, PRKCSH, TOX, CITED2, ITGA2, IL7R, TRIB1, CDC42EP3, CEMIP2, HHEX, MAML3, LEF1, ADGRG1, FEM1C, ARID3A, ITGA6, PRNP, HOOK1, CADPS2, HOOK3, DLEC1, SMAD3, BCL9L,
RNF144A, STMN3, BCL2, AQP3, PLEKHG2, RHOU, IRF1, EPSTI1, ZNF827, MDK, JAG1, VSIG2, SATB1, PPP1R15A, ERRFI1, TNFAIP3, UPP1, PLAU, HBEGF, NFIA, PODXL, ARRB1, BIRC3, TET1, JUP,
RHOB, KLF11, GATD3, DUSP12, VEGFA, LMNB1, PITPNC1, HECA, ETV6, SALL2, CEBPD, TNFRSF21, ZFP36L2, FJX1, KLF13, XK, SGK1, MYC, MARCKSL1, CREB5, TSC22D3, PRDM1, LRATD2, SH3PXD2A, RGS2,
HMOX1, TPM1, BCL11A, ARRDC3, F2RL1, GCNT1, PRAG1, IRS1, TFPI, UBASH3B, NEDD4, KCTD11, TRIB2, KCTD12, ETS2, LONP1, ZNF521, PLPPR3, CDCA7, EFNB2, PDLIM7, FANCA, PIK3C2B, PTGS2, RIGI,
MKI67, ITGA5, RUNX2, ZNF91, NFATC2, BACH2, PCDHB16, AKAP12, TIMP3, MAST4, MBNL2, JARID2, PRKACB, CCND2, RORA, EDN1, ZNF618, IGFBP4, CFLAR, BMF, TRIB3, GASK1B, BCL9, GBP4, BCAT1,
NFKBIA, BCL6, NRIP1, MX1, CYP1B1, TRAF5, GPAT3, SLC46A3, MXD1, PLXNA1, FGFR1, NEDD9, DENND11, KLF7, IFIH1, PPFIBP2, SERPINH1, ADM, DNMT3A, KLF6, YPEL1, IFI16, KLF4, MXD4, KCTD15,
OSER1, PLK2, MMP14, MTSS1, ABCB1, SH2B3, SYNE3, SPRED2, DUSP10, NOTCH1, MAFB, ZFHX3, TCP11L2, DKK1, IRF2BPL, EPHA4, PLAUR, IFITM1, SOX9, H2AC6, CBLB, ZEB1, DPYSL3, ZNF704
